Organism: Homo sapiens
Source: Gene Ontology annotations
Aspect: cellular component
Evidence codes: IDA direct assay

Genes annotated directly (1):
- BCOR (BCL6 corepressor): part of, IDA PMID:16943429

GO term: BCOR complex
A protein-containing complex that monoubiquitinates histone H2A on K119, thus it facilitates the maintenance of the transcriptionally repressive state of some genes, such as BCL6. It consists of the corepressor BCOR or BCORL1, a Polycomb group (PcG) and a SCF ubiquitin ligase subcomplexes. In mammals, the core subunits of the complex include the PcG and PcG-associated proteins NSPC1, RING1, RNF2, and RYBP and the components of the SCF ubiquitin ligase, SKP1, and FBXL10.
Identifier: GO:0140261
Synonyms: BCL6 corepressor (BCOR) complex; BCOR/BCORL1 complex; non-canonical BCOR-PRC1.1 complex; non-canonical PRC1-BCOR complex; PRC1.1 complex
Parent terms: is a nuclear ubiquitin ligase complex
